Organism: Homo sapiens
Source: Harmonizome dataset Reactome Pathways 2024
Set type: pathway
Association: protein-pathway associations from curated pathways
Measurement: association by literature curation

Genes (150):
- AAAS (aladin WD repeat nucleoporin)
- BANF1 (barrier to autointegration nuclear assembly factor 1)
- CCNH (cyclin H)
- CCNK (cyclin K)
- CCNT1 (cyclin T1)
- CCNT2 (cyclin T2)
- CCR5 (C-C motif chemokine receptor 5)
- CD4 (CD4 molecule)
- CDK7 (cyclin dependent kinase 7)
- CDK9 (cyclin dependent kinase 9)
- CHMP2A (charged multivesicular body protein 2A)
- CHMP2B (charged multivesicular body protein 2B)
- CHMP3 (charged multivesicular body protein 3)
- CHMP4A (charged multivesicular body protein 4A)
- CHMP4B (charged multivesicular body protein 4B)
- CHMP4C (charged multivesicular body protein 4C)
- CHMP5 (charged multivesicular body protein 5)
- CHMP6 (charged multivesicular body protein 6)
- CHMP7 (charged multivesicular body protein 7)
- CTDP1 (CTD phosphatase 1)
- CXCR4 (C-X-C motif chemokine receptor 4)
- ELL (elongation factor for RNA polymerase II)
- ELOA (elongin A)
- ELOA2 (elongin A2)
- ELOB (elongin B)
- ELOC (elongin C)
- ERCC2 (ERCC excision repair 2, TFIIH core complex helicase subunit)
- ERCC3 (ERCC excision repair 3, TFIIH core complex helicase subunit)
- FEN1 (flap structure-specific endonuclease 1)
- FURIN (furin, paired basic amino acid cleaving enzyme)
- GTF2A1 (general transcription factor IIA subunit 1)
- GTF2A2 (general transcription factor IIA subunit 2)
- GTF2B (general transcription factor IIB)
- GTF2E1 (general transcription factor IIE subunit 1)
- GTF2E2 (general transcription factor IIE subunit 2)
- GTF2F1 (general transcription factor IIF subunit 1)
- GTF2F2 (general transcription factor IIF subunit 2)
- GTF2H1 (general transcription factor IIH subunit 1)
- GTF2H2 (general transcription factor IIH subunit 2)
- GTF2H3 (general transcription factor IIH subunit 3)
- GTF2H4 (general transcription factor IIH subunit 4)
- GTF2H5 (general transcription factor IIH subunit 5)
- HMGA1 (high mobility group AT-hook 1)
- KPNA1 (karyopherin subunit alpha 1)
- LIG1 (DNA ligase 1)
- LIG4 (DNA ligase 4)
- LOC124904439 (endogenous retrovirus group K member 18 Env polyprotein)
- MNAT1 (MNAT1 component of CDK activating kinase)
- MVB12A (multivesicular body subunit 12A)
- MVB12B (multivesicular body subunit 12B)
- NCBP1 (nuclear cap binding protein subunit 1)
- NCBP2 (nuclear cap binding protein subunit 2)
- NDC1 (NDC1 transmembrane nucleoporin)
- NEDD4L (NEDD4 like E3 ubiquitin protein ligase)
- NELFA (negative elongation factor complex member A)
- NELFB (negative elongation factor complex member B)
- NELFCD (negative elongation factor complex member C/D)
- NELFE (negative elongation factor complex member E)
- NMT1 (N-myristoyltransferase 1)
- NMT2 (N-myristoyltransferase 2)
- NUP107 (nucleoporin 107)
- NUP133 (nucleoporin 133)
- NUP153 (nucleoporin 153)
- NUP155 (nucleoporin 155)
- NUP160 (nucleoporin 160)
- NUP188 (nucleoporin 188)
- NUP205 (nucleoporin 205)
- NUP210 (nucleoporin 210)
- NUP214 (nucleoporin 214)
- NUP35 (nucleoporin 35)
- NUP37 (nucleoporin 37)
- NUP42 (nucleoporin 42)
- NUP43 (nucleoporin 43)
- NUP50 (nucleoporin 50)
- NUP54 (nucleoporin 54)
- NUP58 (nucleoporin 58)
- NUP62 (nucleoporin 62)
- NUP85 (nucleoporin 85)
- NUP88 (nucleoporin 88)
- NUP93 (nucleoporin 93)
- NUP98 (nucleoporin 98 and 96 precursor)
- PDCD6IP (programmed cell death 6 interacting protein)
- POLR2A (RNA polymerase II subunit A)
- POLR2B (RNA polymerase II subunit B)
- POLR2C (RNA polymerase II subunit C)
- POLR2D (RNA polymerase II subunit D)
- POLR2E (RNA polymerase II, I and III subunit E)
- POLR2F (RNA polymerase II, I and III subunit F)
- POLR2G (RNA polymerase II subunit G)
- POLR2H (RNA polymerase II, I and III subunit H)
- POLR2I (RNA polymerase II subunit I)
- POLR2J (RNA polymerase II subunit J)
- POLR2K (RNA polymerase II, I and III subunit K)
- POLR2L (RNA polymerase II, I and III subunit L)
- POM121 (POM121 transmembrane nucleoporin)
- POM121C (POM121 transmembrane nucleoporin C)
- PPIA (peptidylprolyl isomerase A)
- PSIP1 (PC4 and SRSF1 interacting protein 1)
- RAE1 (ribonucleic acid export 1)
- RAN (RAN, member RAS oncogene family)
- RANBP1 (RAN binding protein 1)
- RANBP2 (RAN binding protein 2)
- RANGAP1 (Ran GTPase activating protein 1)
- RCC1 (regulator of chromosome condensation 1)
- RNGTT (RNA guanylyltransferase and 5'-phosphatase)
- RNMT (RNA guanine-7 methyltransferase)
- RPS27A (ribosomal protein S27a)
- SEC13 (SEC13 homolog, nuclear pore and COPII component)
- SEH1L (SEH1 like nucleoporin)
- SSRP1 (structure specific recognition protein 1)
- SUPT16H (SPT16 homolog, facilitates chromatin remodeling subunit)
- SUPT4H1 (SPT4 homolog, DSIF elongation factor subunit)
- SUPT5H (SPT5 homolog, DSIF elongation factor subunit)
- TAF1 (TATA-box binding protein associated factor 1)
- TAF10 (TATA-box binding protein associated factor 10)
- TAF11 (TATA-box binding protein associated factor 11)
- TAF12 (TATA-box binding protein associated factor 12)
- TAF13 (TATA-box binding protein associated factor 13)
- TAF15 (TATA-box binding protein associated factor 15)
- TAF1L (TATA-box binding protein associated factor 1 like)
- TAF2 (TATA-box binding protein associated factor 2)
- TAF3 (TATA-box binding protein associated factor 3)
- TAF4 (TATA-box binding protein associated factor 4)
- TAF4B (TATA-box binding protein associated factor 4b)
- TAF5 (TATA-box binding protein associated factor 5)
- TAF6 (TATA-box binding protein associated factor 6)
- TAF7 (TATA-box binding protein associated factor 7)
- TAF7L (TATA-box binding protein associated factor 7 like)
- TAF9 (TATA-box binding protein associated factor 9)
- TAF9B (TATA-box binding protein associated factor 9b)
- TBP (TATA-box binding protein)
- TCEA1 (transcription elongation factor A1)
- TPR (translocated promoter region, nuclear basket protein)
- TSG101 (tumor susceptibility 101)
- UBA52 (ubiquitin A-52 residue ribosomal protein fusion product 1)
- UBAP1 (ubiquitin associated protein 1)
- UBB (ubiquitin B)
- UBC (ubiquitin C)
- VPS28 (VPS28 subunit of ESCRT-I)
- VPS37A (VPS37A subunit of ESCRT-I)
- VPS37B (VPS37B subunit of ESCRT-I)
- VPS37C (VPS37C subunit of ESCRT-I)
- VPS37D (VPS37D subunit of ESCRT-I)
- VPS4A (vacuolar protein sorting 4 homolog A)
- VPS4B (vacuolar protein sorting 4 homolog B)
- VTA1 (vesicle trafficking 1)
- XPO1 (exportin 1)
- XRCC4 (X-ray repair cross complementing 4)
- XRCC5 (X-ray repair cross complementing 5)
- XRCC6 (X-ray repair cross complementing 6)

Gene list: HIV Life Cycle
Link: https://reactome.org/PathwayBrowser/#/R-HSA-162587
